# ZNF564 (zinc finger protein 564)

Organism: Homo sapiens
Source: ChEA3, GTEx co-expression library
Content: the 300 genes whose expression follows the factor's most closely across GTEx samples

Co-expressed genes (300):
ZNF701, SCYL3, ZNF799, TIRAP, C14orf93, IRF2, FBXO38, CCDC174, RNASEL, ZNF763, ZSCAN16, ZNF230, KIN, ASB16-AS1, UBR2, SWSAP1, ALKBH1, HAUS4, METTL25, MAPK14, TRIP4, MED17, ZNF350, ZNF619, NME6,
ZNF691, NMI, IL10RB, PGGT1B, TRIM21, VIM-AS1, MSL2, CARD8-AS1, MPPE1, ADPRM, PIGBOS1, CCNDBP1, ALPK1, EPC1, BLOC1S5, ZNF586, DCLRE1C, NKAP, CTBS, ISY1, GNL1, NFYC, IRAK4, RNF135, ZNF319,
C6orf47, UBR5-DT, PPP1R3D, CRNKL1, NSUN3, TMEM187, BCDIN3D, ZNF438, SYF2, ALG6, TAF8, PSMB8-AS1, MCM9, ZNF808, MED30, C2orf68, MED18, ASB7, VMA12, ASTE1, ZC3H10, HCG27, TMEM260, DDX59, CYP1B1-AS1,
TLR5, APBA3, ARHGDIB, MSRB1, RSBN1, LINC00910, ZNF443, MTFMT, P2RY13, ZNF780A, ZNF490, HARS2, ARAF, TEPSIN, H3-3A, VIPAS39, TYW5, TCEANC, MAP3K3, TIPE2, RIPK3, LRP10, C16orf54, NUDT16L2P, NADK,
GIMAP2, EVI5L, RUFY1, NRDE2, FLOT2, CTDSP1, FADD, ZKSCAN3, ARSG, AP5B1, PIGB, LRRC57, TLR8, ALOX12-AS1, ARL11, CWC22, GAPT, ZBTB3, TLR9, NLRC4, ABTB1, USP15, FSAF1, TLR1, FPGT,
CIDEB, NRBF2, TPK1, SIRPB2, ZNF180, YIPF1, ZNF174, BNIP2, MXD3, ZNF526, PPM1M, TLR6, CYBC1, TMLHE, CXorf38, ST20, VASP, SP110, NLRP12, EAPP, NUMB, CAP1, INTS4, AQP9, RARA-AS1,
TTN-AS1, NFAM1, ZXDC, FRAT2, GDAP2, ICAM3, MYD88, CDC26, S1PR4, MSL3, SRBD1, SLC22A4, RASGRP4, ZNF552, SLC12A9, CEACAM4, FRAT1, GMFG, ZNF557, HSPBAP1, KCNE3, SCNM1, MED11, PEAK3, LINC02289,
COP1, PARP16, YWHAE, NCF4-AS1, PTAFR, ZNF282, CLEC4E, HCLS1, RGS19, B9D2, ZDHHC7, CREBRF, ZNF14, TRNAU1AP, STAT5B, LINC01271, PHF12, IGSF6, MLX, PIK3CD-AS1, SELL, BICRAL, LY96, OMA1, TMEM60,
EVI2B, CYREN, TNFRSF10C, DNAJC17, RAMAC, LINC00528, ZNF3, HELQ, RBM22, ATP6V0E1, AOAH-IT1, SNAP23, DOK3, TREML2, PYGL, HTATIP2, LINC00324, AGTRAP, CLEC4A, PRR13, SHKBP1, MITD1, CCDC71, ZNF764, ZNF845,
ZSWIM3, VSIR, ZNF79, POLM, IL18RAP, LINC02285, LILRA2, RESF1, FBXO48, SLC7A6OS, MBD4, LINC02288, CXCR2, TTC9C, AZIN2, RGS18, NCF4, AFG2B, HSD17B11, TTI2, BMX, CD58, LINC01270, BIN3, FCGR2A,
MNDA, MOB3A, ZNF627, GPR141, USP10, NAIF1, FKBP15, NCF2, CD53, THOC5, ZNF81, RPS6KA1, LINC01410, DDX60L, DOK1, CCDC22, NAIP, CD1D, XKR8, SECTM1, FPR1, ARMC7, IGFLR1, FUT7, CSF2RB,
AGO4, HRH2, ALG12, IFITM2, ZNF7, HCK, ZNF830, SH3GL3, DPEP2, PYCARD, SIGLEC9, PPCDC, SDF2, SLC9A8, ERICH1, ZBTB34, EDEM2, MTO1, STK38, SUPT4H1, MYCBP, TASL, ZDHHC18, ARHGAP15, ZNF408
